GPR158-AS1
Homo sapiens, Enrichr library lncHUB lncRNA Co-Expression

Set type: genes whose expression correlates most with the named gene across public RNA-seq samples
Resource: https://amp.pharm.mssm.edu/lnchub/

Genes (100):
ADAM22, ADGRB3, APC2, ASTN1, ATCAY, B3GAT1, C14orf132, CACNG2, CADM2, CDH10, CLASP2, DNAJC18, DNER, DPP6, ELAVL3, FAM171B, FMN2, GALNT13, GDI1, GNAO1, GPR158, GPR162, GPR173, GRIA3, GRIA4,
GRIK2, GRIK4, JPH4, KCNJ10, KCNQ2, KIAA0408, KIF3A, KIF3C, LASP1NB, LHFPL4, LRRC4C, LRRTM2, LRRTM3, LSAMP, MAP2, MAPT, MAST1, MTCL3, MYT1, NALCN, NALF1, NAP1L3, NCAM1, NIM1K, NLGN3,
NOVA2, NRCAM, NRXN2, PCDHGA1, PCDHGA10, PCDHGA11, PCDHGA12, PCDHGA2, PCDHGA3, PCDHGA4, PCDHGA5, PCDHGA6, PCDHGA7, PCDHGA8, PCDHGA9, PCDHGB1, PCDHGB2, PCDHGB3, PCDHGB4, PCDHGB5, PCDHGB6, PCDHGB7, PCDHGC3, PCDHGC4, PCDHGC5,
PHYHIPL, RAB39B, REEP2, RUFY3, SCAMP5, SCD5, SCG3, SCN3A, SEPTIN3, SLC22A17, SLC7A14, SLC8A3, SMIM45, SNAP91, SV2A, SYT11, TLCD3B, TMOD2, TNR, TRIM9, TTBK1, UNC13A, UNC79, UNC80, ZDHHC22
